Organism: Homo sapiens
Source: miEAA, miRPathDB GO Biological process mature

microRNAs (1):
hsa-miR-4776-3p

microRNA set: positive regulation of receptor localization to synapse
